GO term: negative regulation of cardiac muscle cell differentiation
Species: Bos taurus
Database: Gene Ontology annotations
Description: Any process that stops, prevents or reduces the frequency, rate or extent of cardiac muscle cell differentiation.
Identifier: GO:2000726
Synonyms: negative regulation of cardiomyocyte differentiation
Parent terms: is a negative regulation of striated muscle cell differentiation; is a negative regulation of cardiocyte differentiation; is a regulation of cardiac muscle cell differentiation
Regulates: negatively regulates cardiac muscle cell differentiation
Aspect: biological process
Evidence codes: IEA electronic annotation

Genes annotated directly: involved in, IEA (4):
- DKK1 (dickkopf WNT signaling pathway inhibitor 1)
- FRS2 (fibroblast growth factor receptor substrate 2)
- FZD7 (frizzled class receptor 7)
- DLL1 (delta like canonical Notch ligand 1)
